Organism: Homo sapiens
Source: Harmonizome dataset CCLE Cell Line Gene Expression Profiles
Set type: cell line
Association: gene-cell line associations by differential expression of gene across cell lines
Measurement: gene expression by microarray

High expression (639):
IL23R, ZNF592, DKC1, TSNAXIP1, RASGRP4, HDAC7, ZFY, MS4A4A, WDR73, PPP1R14A, KCNK6, ZNF146, ANKLE1, GCDH, BTBD1, GATAD2A, UROD, GAB3, PRPF38A, EIF2B5, PCYT1A, MRTO4, LOC100506469, MESD, LARP4B,
RPP38, NCBP2, IDE, TMEM69, CDC20, ICAM5, OPA1, TMEM41A, MED8, EIF3K, PSMG1, SLC19A1, PSMD8, NOLC1, TLNRD1, OTOF, DLGAP3, AGRP, YIF1B, SCAND2P, FARSA, PDZD8, ZNF529, USF2, CDKL1,
ARV1, SEC14L5, ARMC6, HK1, UPF2, SDHAF1, GABRE, ZDHHC19, PAK2, XXYLT1, METTL3, HBD, POLR2H, ICAM4, DRC7, ZNF792, GPI, PTGIR, SEC11A, RUFY1, FXN, FUBP1, COX6B1, KIF2C, TGDS,
RBM42, MPIG6B, RHD, SERBP1, PLVAP, DDX18, HSPA14, RASL10A, RHCE, WDR62, NDC1, LOC642852, ZNF254, GTPBP4, U2AF1L4, AUNIP, MRPL4, DPY19L3, RFXANK, HBB, LOC100506014, RSRP1, GPBP1L1, DDX3Y, GTPBP3,
NOC3L, LRPPRC, ECI2, CA8, SLC18A2, TIE1, LINC01590, DDX21, NOL10, MYLK4, PPHLN1, CDC123, EGFL7, TSPAN18, POLR2I, FAF1, SYNCRIP, WNT11, SSB, TTC13, PDCD2L, ABCF3, LOC646214, ZNF639, GP1BA,
GP6, CLCA1, COL25A1, NRROS, TRMT10C, GTPBP6, CASP3, FAM89A, HYMAI, MYSM1, CD33, HAPLN4, STAB1, DLAT, PPAN, RBM17, PICALM, HBQ1, LSM14A, PLEKHA8P1, POLR1C, RPP40, MRPS12, VPS26C, KEL,
SNRPD3, ANKRD55, PTGER3, SLC5A11, PPDPFL, HYAL3, RASGRP2, ALDH16A1, PLA2G6, TRIM10, RPAP3, FASTKD1, ELOVL6, FNDC11, PPIH, AMMECR1, CDC37, POLR1B, KCNV1, SPAST, POLR2D, KDM4A, RBPMS2, SNORA61, ASMTL-AS1,
DPH2, MATK, MS4A6E, IMP3, CAPNS1, PLCH1, CD226, GRAMD1A, SNUPN, RBM28, LGALS12, ANGPT2, TAL1, TTC7B, VMA21, ARHGAP15, AKAP17A, NOC2L, EIF5, ZRANB2, TWNK, CD207, PRP4K, EIF2B3, ARHGAP22,
PDCD11, ATP5F1C, ELOF1, PPIP5K2, CEP85, PIK3CA, LEPR, CTNNBL1, GABPB1, ERMAP, FBH1, PRKY, EYA3, WDR37, NRDC, AHSP, YOD1, GCKR, KCNK17, VSIG4, CCR4, TMEM272, CHERP, TMEM91, C6orf163,
UBE3D, SSBP3, STARD8, HSP90AB1, RAVER1, ZNF641, EIF4G1, GART, UTY, LDB1, ANKRD27, USP24, TTC32, MS4A6A, PTBP1, SEC23IP, NSMCE4A, ARMH1, CD34, FRAT2, U2AF1, ITGAM, SNHG3, RILP, TUT4,
FXYD7, MAGOH, SMNDC1, SRRM1, TMEM164, IL40, GBGT1, GP5, CFAP210, FCER1A, KLF1, MTPAP, DFFB, TFRC, ATF7IP2, PRG3, NPPC, LTV1, TFCP2, FBXL15, SDCCAG8, ATP7B, SUPV3L1, SGCZ, SRSF4,
PSENEN, UBAC1, NSUN4, PAFAH1B2, GATA2, SLC25A48, NUCLEOLIN, AP2M1, ABCC5, SYCP2L, TTTY14, FDX2, TYROBP, CFP, FAM117A, SPTA1, LRRC14, SNRNP40, PTPN5, ZNF383, SSU72, OBI1, NET1, CLEC10A, KANSL2,
TRIM27, PRPF40A, SH2D1B, CCNE1, STON2, MEX3B, H4C4, ATP13A3, NFKBID, TRPC2, PARL, XPNPEP1, ZBTB9, CCNJ, RAB11A, P2RY14, MRPL47, GLUL, GADD45GIP1, COL23A1, PPP2R2D, COPS2, NTRK1, ARL5A, SUV39H2,
KDM5D, ZFPM1, FAM30A, EFL1, SMG9, AQR, ACKR1, TMEM147, MEFV, PUS7L, NUP98, PPIF, WAPL, MYL4, ATP5MJ, COL6A5, ECSIT, EPB42, GYPA, DYRK1A, MTMR14, LCP2, NIFK, MED26, SCARF1,
PADI4, HBBP1, TIAL1, SLC25A30, DDX1, CLUH, ICAM3, ZNF565, WDR75, PWP2, AMHR2, ADM5, ZNF527, EPB41, SAP130, DPF1, ITGA2B, GYPE, FAM124B, GYPB, RCC2, ESAM, AKAP19, MRPL34, ATP5MC3,
EPHX2, SENP5, RPS6KA1, PRKCQ, ETV2, CR1L, MCRS1, STARD7, RSAD1, ANKRD19P, CA1, LCOR, MPP1, SIN3B, LOC100507194, SIGLEC5, PCMT1, GMPR, PDCD10, SMYD3, SLC11A1, NAA80, IL12RB2, FBXO45, TBP,
ATAD3A, R3HDM1, SURF6, COLEC11, ODF2, UBR3, CSF2RB, KIAA1586, MAP3K7, APOL4, SRRT, NDUFAF7, ASXL2, DNAAF3, BMS1, CMTM5, DYNLT5, PDCL2, PPRC1, ARID2, BCCIP, LOC100506274, RIPOR3, EIF3A, HSPA8,
ABCF1, ELOVL1, POU4F1, ORC2, APOBR, MKNK1, SFRP5, ZNF100, NAT8B, PCYT1B, HADHB, HEATR1, FBXW9, COLQ, ALAS2, PRG2, TCP10L, ATP13A2, PECAM1, UPF1, CFHR2, HPSE2, RAVER2, SENP2, STAT5A,
NOL9, PKLR, DNAJC11, DCLRE1C, TOE1, LOC90784, RAB6B, DES, PAOX, FSTL5, TFR2, HBG2, NME9, GATA1, EIF4A2, VASP, ASB13, RPS4Y1, XIRP2, RUVBL2, WFIKKN1, ATP11B, AQP10, LATS1, SHANK3,
EMID1, ANP32A, AARS2, TRIM28, ACSBG1, ST3GAL2, PSMD2, FAM43B, RHAG, USP48, ZFP82, MYO16, TMCC2, TXK, PLXNC1, SPC25, PNMT, P2RY1, UBL4A, ARHGAP20, PMPCA, EXOC6, ROPN1L, IPO11, TNFRSF25,
SRPK1, EED, LRFN4, ASIC4, PPT2, KRI1, SCAF11, PPM1G, TUBB1, PLEKHG4, CLEC4M, SLC8A3, NMB, AGPAT4-IT1, SLIRP, CDH26, RRP1B, UBASH3B, MPL, OSBPL6, IGFLR1, GATD3, CFAP161, IDI2-AS1, CHD8,
NUDT5, CR1, ZNF473, GGTA1P, TMEM161A, SMIM12, TOP1MT, FHOD1, ANK1, PML, SF3B5, ESYT1, ADCY7, NCAPH, IPO13, NEO1, DNAJC6, SNHG12, ZNF614, GFI1B, C19orf81, BABAM1, SRSF1, LAMC3, MCM3,
ADAMTS14, OSM, HLCS, URI1, STXBP5, LOC731424, MIIP, PSTPIP2, TTTY10, GGT5, HBS1L, SIGLEC17P, MAPK14, PTER, DIS3L, SLC13A3, DANCR, CKM, TBCB, LRRC71, DNMT3B, MCM10, EIF2B4, UBA2, GNL3,
GABBR1, P2RX1, CKB, GCSAML, TRIM15, FAH, C14orf39, R3HDM4, DIPK1B, ERI3, TNFSF13B, KIN, ZNF589, RD3, SNRNP200, SAFB, MS4A3, TXN2, JARID2, XK, MMS19, SLC39A3, PLCXD1, COA7, ATF2,
CALM3, OSBPL9, ZNF566, MORC3, MS4A2, GPR180, RREB1, PAQR8, GOSR2, GDI2, NFE2, XPO5, TREML2, SOS1, TSN, SLC5A6, PIF1, ADAMTS19, BCR, ZNF577, BMP2K, ARIH1, KCNK5, NINJ2, CBFA2T3,
ZNF518A, SAFB2, USP20, ZNF850, HPGDS, NMI, PIK3CB, APOC1, NFYA, FAM186B, SIGLEC10, EIF1AY, TPH1, CFAP47

Low expression (220):
KRT10, KRT10-AS1, ENTPD6, TMEM218, ARNT, FIG4, UBC, LOC100505797, SURF1, CHMP2A, MALT1, MFF, ELMOD2, WASHC3, NAGS, SMUG1, PSMD9, KCTD18, TMEM243, GRP, COG4, UBA3, LETM2, SMIM14, METTL23,
HEXIM2, PGM1, ADAT1, SPATA7, SLC39A6, SLC41A3, COPZ1, TRPT1, LPP-AS2, CCDC196, THAP6, SEC22A, AGA, ETAA1, MOSPD2, AMZ2, SUN3, NIT1, SLC19A3, IGLV4-60, HBP1, TMEM116, CHRM1, GLTP, LRRC1,
YTHDF1, KIF6, MYH1, STAMBP, ARMC9, ALOXE3, DCTN3, AACS, KLF10, TMEM128, CYP4X1, ALCAM, PRM2, BTG1, CCDC15, KRT33B, ZBED5, AKTIP, GSC2, SPAG16, SNRNP35, AMBP, FLT1, FASTK, ADAMTSL2,
CLIP1, SMAD1, CCR6, SLC25A14, LCMT1, ATP6V1D, ZNF746, IFT80, SNPH, PEX39, DIABLO, ZC2HC1A, TMEM60, VPS29, GRIA1, E2F7, LAMC1, TMF1, ANAPC11, TNFRSF10B, GFRA1, DUSP1, TRIML1, ANKRD37, ZNF775,
KIF16B, KIF21A, TMED4, SLC25A27, TSG101, TYRO3P, APPL2, CDCA7L, SLU7, RABGEF1, RND3, ALX3, KLF6, C5orf15, SLC36A4, HSBP1L1, PTPRK, ALG14, NSMCE1, AK9, IER5L, RGMB, WDR5B, COMMD8, DMXL2,
DHFR2, ARMH4, LRRN1, ZNF26, IDNK, XRRA1, HABP4, ACTR10, MALAT1, PCARE, CSN1S1, CHM, ATF3, ATP10D, NKX6-1, ZDHHC9, LINC00293, SOX14, SPATA17, HPS3, SLC39A13, IFT43, COPS7A, GC, DORIP1,
ZNF19, YIPF5, IL36B, FBXO25, USP30, NUB1, PNPLA4, ARL6IP5, RALGPS2, H1-10, IGSF6, CNBD1, FKTN, ZNF442, PRELID3A, IL6, MPPE1, LPP, ORMDL2, ANKIB1, LINC00485, EGR4, ZFHX3, MFSD6, NCK2,
YPEL5, TLE1, ZDHHC12, TRAF3IP2, KLHDC2, MMUT, ZBTB41, APBB2, CNIH4, RPH3AL, CLEC2L, RIT1, DIDO1, TMEM79, PLPP6, CREB3, NUBPL, ZC3H12A, TXNRD3, COG1, ANAPC13, SLC25A47, PCDHB6, YIPF6, SLC60A1,
PRND, PRSS27, CDIPT, SLC12A2, QNG1, DDIT3, TRIQK, KIAA1191, FAF2, IER3, TIGAR, RTN4, CEACAM8, TMEM175, TMEM14A, FZD1, TDRP, KCTD11, CAMK2D, KLHL20

Gene set: TF1
